# HSF4 (heat shock transcription factor 4)

Organism: Homo sapiens
Source: TransmiR v3, ChIP-seq

Level 1: binding at a predicted promoter (4):
hsa-mir-3978, hsa-mir-6846, hsa-mir-652, hsa-mir-12136
